Phenotype: Anomalous rib insertion to vertebrae
Species: Homo sapiens
Database: Human Phenotype Ontology gene annotations
Identifier: HP:0006593
Parent terms: is a Abnormal rib morphology

Genes with this phenotype in their diseases (1):
- SNRPB (small nuclear ribonucleoprotein polypeptides B and B1): cerebrocostomandibular syndrome (OMIM:117650)
